THAP9 (THAP domain containing 9)
Homo sapiens, ChEA3 tissue library, skin

Content: genes co-expressed with the factor in samples of this tissue

Co-expressed genes (300):
DNAJA1P6, RP11-143H17.1, RP11-290P14.2, FTHL18P, ZNF572, RIMKLA, ATCAY, PCYT1B, RP11-10L12.2, ZNF724, PIPOX, ZNF253, KCNJ11, NOXRED1, RP11-651J20.1, MTF2, ZNF714, ZNF850, IGSF1, VASH2, NANOG, ZFP42, WNK3, MYOZ3, RPL23AP35,
PCDH11X, KRT19P3, ZNF738, GNG4, ZNF788P, LARP7, ZNF90, ZNF813, PRDM14, G2E3, FUT9, MSH2, LIN28B, JAKMIP2, ZNF17, CD200, ELOCP33, MSANTD3-TMEFF1, TUNAR, APELA, GULP1, AC010522.1, NR6A1, USP44, DRAXIN,
GABRB3, POLR3G, CNTNAP2, ZNF826P, AC092106.1, LIN28A, ZNF569, BNIP3P9, RP11-573M3.3, CHST6, IGF2BP3, CRIP3, BNIP3P16, RP11-447G11.1, ACVR2B, TMEM170A, RTBDN, AKR7L, SYNE4, TEX15, SALL4, DIRAS2, SANBR, GALNT17, RP5-1155K23.4,
RND2, CECR2, TMEM145, TET1, ARID3B, TERF1, AASS, TRIM6, ACOXL, DPPA2, MATK, PRPF38AP1, IGF2BP1, ZNF674, ZNF620, PIF1, NLN, ANKRD18CP, ZNF626, TRIM71, INTS2, NAP1L3, CALN1, ITGA2B, STRBP,
ADD2, TLCD3B, RPS16P8, OTX2, KNOP1, SNRPN, GPR63, VRTN, RP11-52B19.10, CHEK2, SEMA6B, CENPV, ZSCAN2, NR5A2, KLHL23, ASNSP3, JADE1, PIWIL2, PTBP2, RP11-712C19.1, WDR17, ZNF486, BUB1, ZNF525, ZIC5,
L1TD1, RAB3C, ZNF567, GPR82, DCP2, RIMS4, FAM124A, ZNF730, CAMKV, CHRNA5, TAFA4, FGFR4, KLKB1, DNAAF2, CRIPTO, COL9A1, RP11-339B9.1, UNC5D, UGP2, RASL10B, UTP11, TEDDM1, ADGRD2, ZNF678, GRID2,
ZNF260, PLAAT3, VWCE, ZNF681, SPATA1, E2F5, SYP, IGHVII-30-43, ZNF876P, DPPA4, SYT1, SINHCAF, CRIPTO3, STMND1, PROKR1, ACTG1P9, TNNI3, TUBD1, TMEM132B, RP11-586D19.1, PLA2G2C, ZNF485, TAF9, GTF2IP11, ZKSCAN7,
ZNF169, SLC39A10, RP11-569D9.5, IZUMO2, ZNF195, PTCD3, ZNF92, RP11-624J6.2, SALL2, CRYGEP, RP11-554D14.2, IL17RD, GRTP1, MTARC1, HMGB1P39, HSCB, AL133244.1, RAB11FIP4, RAB17, RP5-1198O20.5, ZSCAN10, BEND4, SNTG1, UNC13A, PSIP1,
DRC8, NMRK2, PAPOLG, SEPHS1, PBX1, H2BC6, C17orf75, SET, MLF1, TRIM24, TTK, DLGAP5, RP11-270M14.1, CASP16P, RPS6P20, ACTL6A, HLTF, AC110926.4, CCDC150, SLC2A3, NUP210P3, CATIP, ZNF551, NECTIN4-AS1, JMJD1C,
MIOX, ZNF107, KCNK3, CENPVL1, RP11-141O19.1, ZIC3, MTCO1P25, ZNF85, CCNB2, CEP135, CTD-2561J22.2, RPL5P2, RP1-217P22.2, DNMT3B, RP11-566K19.12, TRIM77BP, ADCY2, CEACAM22P, BUB1B, DET1, NUDT10, MAST1, MRPS11P1, ACTG1P20, LCA5L,
NAP1L6P, AC016712.1, LRRC34, LDHB, ZNF101, PHC1, SYT6, B3GALT1, ZIC2, HAUS1, MNAT1, ARHGAP8, ZNF345, TRIM36, AGMAT, GCNT2, MATR3, AL645728.1, RNF11P2, DSTNP2, ZG16, TTLL7, RP11-346I3.2, ELAVL2, ANKRD45,
ZDHHC22, HSPE1, SULT2A1, ANOS2P, SGO2, RSPH10B2, PLEKHD1, RP11-58E21.1, ESCO1, MIS18BP1, KCNG3, VENTXP4, AP000721.4, HSPE1P10, ZNF660, LRRC3B, KIF20A, RPL39L, KIAA1143, ABI2, PTGR2, KCNE3, CHEK1, SRSF7, SCG3
